Organism: Homo sapiens
Source: Harmonizome dataset GeneRIF Biological Term Annotations
Set type: biological term
Association: gene-biological term associations from literature-supported statements describing functions of genes
Measurement: association by literature curation

Genes (8):
FURIN, PRKG1, MMP2, KDR, VEGFD, PCSK5, PCSK7, MMP14

Gene list: pc5
